Organism: Homo sapiens
Source: DSigDB
Evidence: PubChem bioassay activity

Targets (2):
- CYP3A4 (cytochrome P450 family 3 subfamily A member 4): Potency 1.2589 uM
- CYP1A2 (cytochrome P450 family 1 subfamily A member 2)

Compound: metyrapone
